Organism: Saccharomyces cerevisiae S288C
Source: Gene Ontology annotations
Aspect: molecular function
Evidence codes: IEA electronic annotation

Genes annotated directly (1):
- CAR1 (arginase): enables, IEA

Further genes annotated to more specific terms (1):
- DAL2 (allantoicase)

GO term: hydrolase activity, acting on carbon-nitrogen (but not peptide) bonds, in linear amidines
Catalysis of the hydrolysis of any non-peptide carbon-nitrogen bond in a linear amidine, a compound of the form R-C(=NH)-NH2.
Identifier: GO:0016813
Parent terms: is a hydrolase activity, acting on carbon-nitrogen (but not peptide) bonds
Child terms with annotated genes: allantoicase activity (1); arginase activity (1)
